Cell type: oligodendrocyte precursor cell, allen brain
Species: Homo sapiens
Database: Human Reference Atlas ASCT+B tables
Organ: allen brain

Gene markers (7):
MEGF11 AL353784.1 BEST3 MYT1 SMOC1 OSMR BCAS1
